GO term: tetrahydrobiopterin biosynthetic process
Species: Pseudomonas aeruginosa PAO1
Database: Gene Ontology annotations
Description: The chemical reactions and pathways resulting in the formation of tetrahydrobiopterin, the reduced form of biopterin (2-amino-4-hydroxy-6-(1,2-dihydroxypropyl)-pteridine). It functions as a hydroxylation coenzyme, e.g. in the conversion of phenylalanine to tyrosine.
Identifier: GO:0006729
Synonyms: 5,6,7,8-tetrahydrobiopterin biosynthetic process; tetrahydrobiopterin anabolism; tetrahydrobiopterin biosynthesis; tetrahydrobiopterin formation; tetrahydrobiopterin synthesis
Parent terms: is a diol biosynthetic process; is a pteridine-containing compound biosynthetic process; is a tetrahydrobiopterin metabolic process
Aspect: biological process
Evidence codes: IBA biological aspect of ancestor; IDA direct assay; IEA electronic annotation

Genes annotated directly (4):
- folX (D-erythro-7,8-dihydroneopterin triphosphate 2'-epimerase): involved in, IDA PMID:19897652
- folE1 (GTP cyclohydrolase I): involved in, IBA
- folE2 (GTP cyclohydrolase I): involved in, IBA
- phhB (pterin-4-alpha-carbinolamine dehydratase): involved in, IEA
